Organism: Homo sapiens
Source: Orphanet rare diseases and associated genes

Associated genes (3):
- KCNJ10 (potassium inwardly rectifying channel subfamily J member 10): disease-causing germline mutation(s), PMID:38979912
- PRRT2 (proline rich transmembrane protein 2): disease-causing germline mutation(s), PMID:23398397
- KCNA1 (potassium voltage-gated channel subfamily A member 1): disease-causing germline mutation(s), PMID:29294000

Disease: Paroxysmal kinesigenic dyskinesia
Paroxysmal kinesigenic dyskinesia (PKD) is a form of paroxysmal dyskinesia, characterized by recurrent brief involuntary hyperkinesias, such as choreoathetosis, ballism, athetosis or dystonia, triggered by sudden movements.
Identifier: ORPHA:98809
Parent terms: is a Neurological channelopathy of the central nervous system due to a genetic potassium channel defect; is a Paroxysmal dyskinesia
